# commitment of neuronal cell to specific neuron type in forebrain (GO:0021902)

Organism: Rattus norvegicus
Source: miEAA, GO Annotations indirect mature

microRNAs (1):
rno-miR-31a-5p
